Organism: Mus musculus
Source: miEAA, miRTarBase mature

microRNAs (2):
mmu-miR-5130, mmu-miR-5133

microRNA set: Hcls1
